Factor: lmd (lame duck)
Organism: Drosophila melanogaster
Source: ChIP-Atlas target genes
Method: ChIP-seq peaks within 5 kb of the transcription start site, averaged over public experiments; at most 1,000 genes are listed

Genes ranked by mean peak score (629):
ORY, kl-5, CG44666, CG43711, CG43710, CG43709, zyd, CCY, SteXh:CG42398, ben, Ste12DOR, l(3)04053, SPoCk, CG7369, CG9380, rdgA, CG43255, CG12661, CG11360, CG34376, CG34288, CheA84a, vtd, CG30428, His2B:CG33868,
Pka-R1, Mst77F, mon2, CG8673, CG8668, CG12375, Tlk, CG1142, CG7747, Atg9, His4:CG33909, His4:CG33905, His4:CG33903, His4:CG33901, His4:CG33889, His4:CG33887, His4:CG33885, His4:CG33883, His4:CG31611, His3:CG33866, His3:CG33863, His3:CG33860, His3:CG33857, His3:CG33854, His3:CG33851,
His3:CG33848, His3:CG33845, His3:CG33842, His3:CG33839, His3:CG33836, His3:CG33833, His3:CG33830, His3:CG33827, His3:CG33824, His3:CG33821, His3:CG33818, His3:CG33815, His3:CG33812, His3:CG33809, His3:CG33806, His3:CG33803, His3:CG31613, His2B:CG33904, His2B:CG33898, His2B:CG33896, His2B:CG33894, His2B:CG33892, His2B:CG33890, His1:CG33831, His1:CG33828,
His1:CG33825, His1:CG33822, His1:CG33819, His1:CG33816, His1:CG33810, aus, His2A:CG33865, His2A:CG33862, His2A:CG33850, His2A:CG33847, His2A:CG33844, His2A:CG33841, His2A:CG33838, His2A:CG33835, His2A:CG33832, His1:CG33864, His1:CG33852, His1:CG33849, His1:CG33846, His1:CG33843, His1:CG33840, His1:CG33837, His1:CG33813, His1:CG33807, His1:CG33804,
His1:CG33801, His1:CG31617, Gpa2, CG4116, CG32795, CG4080, CG12679, Prosalpha3T, beat-IIa, RpS2, Muc30E, CG42402, w, aop, CG13946, CG12506, His4:CG33899, His4:CG33897, His4:CG33895, His4:CG33893, His4:CG33891, His2B:CG33910, His2B:CG33908, His2B:CG33906, His2B:CG33902,
His2B:CG33900, His2B:CG33888, His2B:CG33886, His2B:CG33884, His2B:CG33882, His2B:CG33880, His2B:CG33878, His2B:CG33876, His2B:CG33874, His2B:CG33872, His2B:CG33870, His2A:CG33829, His2A:CG33826, His2A:CG33823, His2A:CG33820, His2A:CG33817, His2A:CG33814, His2A:CG33808, His2A:CG31618, CG43233, pros, CG14762, CG15599, prc, Muc68E,
CG43896, CG42397, CG14125, Jheh3, Jheh2, Jheh1, CG43070, CG43069, SCAP, CG14591, His2B:CG17949, hoe2, Sgs1, synr, Bka, spri, eIF4A, chic, Ste:CG33247, Ste:CG33245, Ste:CG33244, Ste:CG33243, Ste:CG33242, Ste:CG33241, Ste:CG33240,
Ste:CG33239, Ste:CG33238, Ste:CG33237, Ste:CG33236, CG45154, CG4839, fdl, MFS10, CG32638, CG15717, para, Cnx14D, CG18063, Act57B, Map205, rl, Gnpnat, CIA30, CG7601, Stlk, Muc26B, CG31639, Fum4, mtt, GstE12,
CG3894, CG3880, CG12848, beat-IV, CG10164, mRpL24, betaggt-I, WDY, CG45413, CG14820, ph-p, eIF4E1, His1:CG33834, ctrip, aurB, Stam, Hus1-like, Gmppb, CG40472, CG3999, CG32440, CG32437, rdx, Hsp70Bbb, fz,
Cpsf160, His4:CG33881, His4:CG33879, His4:CG33877, His4:CG33869, CG18518, CG40470, Dll, GluRIA, Caf1-180, CG8112, Acbp5, mtSSB, Cyp6a8, Cyp6a21, CG31287, CG41128, stol, Ste:CG33246, His4:CG33907, CG40045, cindr, ida, Ubi-p63E, Sc2,
Nf-YA, Gr63a, Ccz1, CG3529, Srg3, Lamtor4, Bet3, CG46302, CG40439, CG34196, CG12446, CG40198, Parp1, CG45494, CG45493, CG45491, CG45489, CG45488, CG43784, CanA-14F, CG12426, CG8539, CG7548, CG7080, CG34377,
tea, CG30008, CG1513, CG12923, Hsp70Ba, CG5608, Hr78, Est-Q, 2mit, NT5E-2, CG43110, CG30103, Spn77Bc, Vrp1, CG30281, CG30280, zen2, term, pb, odd, nompC, CRAT, CG42724, Acsf2, CG10286,
intr, CG34295, kek5, Tim17b, Maf1, JIL-1, bic, Set1, CG17574, puc, SK, fne, Ser6, CG1304, CG34274, tup, cpo, Ppr-Y, Or67a, FDY, CG33700, CG17290, CG12567, CycE, Sgs8,
Sgs7, Sgs3, Muc12Ea, CG7512, CG33500, CG33272, CG8745, Tsp3A, Seipin, IFT20, CG10395, Tdg, Spn38F, Pur-alpha, Oseg5, Myo81F, Dop1R2, CG9826, CG9737, CG43448, CG3649, CG31676, CG31674, unc-13, CG32816,
GEFmeso, LysP, Jon65Aiv, CG6891, CG40228, CCKLR-17D3, Or43a, CG12547, cic, HisT, CG13473, HmgZ, HmgD, AGO3, Pgcl, CG42673, rdgC, mamo, EMC4, CG9254, CG33170, CG33169, CG15657, Arf1, CG12362,
Abd-B, Hsp60D, Hacd2, CG2061, CG12682, dpr21, Trf4, CG6462, CG34028, CG8635, CG41242, Gr93a, CG5756, CG4613, His4:CG33875, His4:CG33873, His4:CG33871, His2A:CG33859, His2A:CG33856, His2A:CG33853, His1:CG33861, His1:CG33858, His1:CG33855, CG12535, fab1,
aft, TyrR, Syt7, Nmdmc, Mst85C, Kdm2, CG33981, CG14448, AGO2, Haspin, 5-HT2B, Rme-8, Rab32, CG15233, eIF3g1, eIF3f1, cta, ND-AGGG, CG7763, CG17684, CG12538, AstC-R2, trp, Jon99Ciii, Jon99Cii,
Jon99Ci, CG5953, CG15522, tun, clu, Eip63E, CG8441, CG8249, CG43658, CG14658, CG14657, CG31668, ab, TTLL15, CG14693, Snap25, Liprin-gamma, Prx4, CG42249, CG41378, CG40191, CG33919, CG2162, CG11298, CG11145,
Ir93a, Nipped-B, CG9400, CG33669, Vm34Ca, Hr4, CG3857, CG3587, BckdhB, nvd, sty, sgg, mib1, CG43867, CG43798, CG17493, CG15635, CG11663, BG642163, CG1092, DIP-beta, sbb, atms, Ptp61F, CG9173,
skd, Polr3E, Pdss2, CG10584, stet, brv1, Eph, CG44837, CG43271, CG32212, RpS30, CG4438, sunn, CG10104, Bmcp, jing, caly, Lipt1, CG44242, CG42837, nwk, bol, Use1, Dhpr, CG9616,
CG43291, Cyp4d8, serp, CG45080, CG44142, lmd, Ssdp, CG7985, CG14313, wts, spdo, path, dj-1beta, ci, chrb, Rm62, OdsH, Muc96D, Dad, Clamp, CG3635, CG10280, klhl10, MED26, CG15773,
toc, Eip78C, CG13310, pont, Sirt6, Nuak, dgrn, Sec20, Obp47b, Hpr1, Cyp6a14, Cyp6a13, CG7741, CG46303, CG42675, CG42336, CG18336, CG14564, tna, nvy, CG5347, CG5334, Ag5r2, shps, RhoGEF3,
CheB38c, CG9331, CG6356, CG44838, CG3434, CG5023, mRpS6, lectin-21Ca, Ptp4E, Mo25, Dbp80, Cip4, CG44774, CG33514, CG2839, Pp1-Y2, CG43677, CG43667, CG43666, spok, laf, aux, CG5084, CG10910, m,
Flad2, spag4, plh, PPO2, NUCB1, Gr21a, ais, CG42816, CG3544, CG13947, CG11342, Ance-4, 4E-T, Vm26Ac, Vm26Ab, Vm26Aa, CG13999, CG13998, CG10631, CG10628, Dus3, Cyp309a1, fz2, Smyd3, CG14082,
eater, Rad23, CHKov1, Jhbp11, CG14259, CG14258, CG10562, Or82a, CG14190, CG10560, Trf4-2, CG11771, rut, LysS, scrib, CG43254, CG41562, CG34031, CG42810, CG42809, for, TTLL1A, CG5070, CG12496, CG12470,
RpL10, CkIIalpha, CG2812, Gas8
